microRNA: mmu-miR-3547-3p
Species: Mus musculus
Database: DIANA-TarBase v9

Targets supported by HITS-CLIP (1):
Golph3
